# um2

Organism: Caenorhabditis elegans
Source: WormBase anatomy annotations

Uterine muscle 2

Genes expressed here (1):
- unc-53 (Adapter protein unc-53;Calponin-homology (CH) domain-containing protein): WBPaper00005353

Identifier: WBbt:0004883
Parent terms: is a uterine muscle, type 2
